Transcription factor: ZNF775 (zinc finger protein 775)
Species: Homo sapiens
Database: TransmiR v3, ChIP-seq

Level 1: binding at a predicted promoter (4):
- hsa-mir-4485
- hsa-mir-12136
- hsa-mir-4793
- hsa-mir-7-3

Level 2: binding at a promoter supported by high-throughput data (1):
- hsa-mir-1303
